# SIN3A-21632747-MESCS-MOUSE

Organism: Mus musculus (genes given as human orthologs)
Source: Harmonizome dataset ChEA Transcription Factor Targets 2022
Set type: transcription factor
Association: target gene-transcription factor associations from low-throughput or high-throughput transcription factor functional studies
Measurement: association by data aggregation

Genes (923):
AACS, ABCB10, ABCC10, ABCC4, ABHD6, ABHD8, ACACA, ACADVL, ACAP3, ACER2, ACOX1, ACSS1, ADAT2, ADCK2, ADM, AFG2A, AFMID, AGPAT5, AGRP, AHI1, AHNAK, AK8, AKT1S1, AKTIP, ALDOA,
ALG3, ALMS1, AMDHD2, AMMECR1L, ANAPC10, ANAPC2, ANGPTL4, ANKFY1, ANKHD1, ANKLE1, ANKRD35, ANKZF1, ANO8, AP2M1, AP3M2, AP4E1, AP4S1, APLF, APLP1, ARF5, ARHGAP42, ARHGEF1, ARHGEF10L, ARHGEF37, ARHGEF7,
ARID1A, ARID5B, ARL2, ARMC3, ARMC6, ARMC7, ARPC1B, ARPC2, ARRDC1, ASB1, ASNSD1, ASTE1, ATAD2, ATL1, ATP2B2, ATP4A, ATP6V1B2, ATP6V1H, B3GNT2, B3GNT7, B9D1, BAD, BAX, BAZ1B, BBC3,
BBS2, BCDIN3D, BCL2L12, BCL2L13, BEGAIN, BEST2, BHLHA9, BHLHE23, BSPRY, BST2, BTBD19, C2CD2L, CACNA1A, CACNG3, CADPS, CALU, CAMTA1, CAPZB, CASP9, CAST, CBFB, CBX3, CBX8, CCDC17, CCDC18,
CCDC34, CCDC63, CCDC91, CCIN, CCL17, CCM2, CCNE1, CCNG2, CCNO, CCPG1, CCT4, CDC42SE1, CDCA5, CDH1, CDK11B, CDK12, CELF4, CELSR3, CEP70, CFAP184, CFAP263, CFI, CGGBP1, CGRRF1, CHAF1B,
CHD9, CHGA, CHGB, CHMP4A, CHRAC1, CIRBP, CLIP1, CLNS1A, CLPP, CMTM3, CMTM4, CNDP2, CNOT10, CNST, COG2, COG4, COL8A1, COPB2, COPS3, COPS6, COQ5, COQ6, COQ9, CORO1C, COX7A1,
COX8C, COXFA4L2, CPEB4, CRIP2, CRIPT, CRY1, CSNK1A1, CSNK2A1, CSNK2A2, CSPP1, CSRP1, CSRP2, CTDP1, CTDSP1, CTNNBL1, CTSL, CTU2, CTXN2, CYB5B, CYLD, CYP1A1, CYP2S1, DAND5, DBH, DCLRE1B,
DDIT3, DDIT4, DDX27, DDX39B, DDX55, DEFA6, DENND4B, DEPDC1B, DERL2, DFFA, DHDDS, DHX40, DHX8, DISP2, DLGAP3, DLGAP4, DNAJA2, DNAJB9, DOCK3, DOCK4, DOLPP1, DOT1L, DPP9, DRC5, DUSP18,
DVL2, DYNC2LI1, DYNLRB2, E2F2, E2F8, EBNA1BP2, EEF1A2, EEF2, EEF2K, EGLN2, EHD1, EHMT1, EID2, EIF3B, EIF4A3, ELF3, ELL, ELMO2, ELOVL6, ELP2, EML2, ENAH, ENO4, EP400, EPHB4,
ETFB, ETNK1, EXD1, EXOSC7, FADD, FAM110A, FAM161A, FAM171A2, FAM43A, FARS2, FBL, FBRS, FBRSL1, FBXL16, FBXL18, FBXO2, FBXW9, FCHO1, FEM1A, FES, FHL3, FILIP1, FIP1L1, FKBP8, FKBPL,
FN1, FOLR2, FOSB, FOSL1, FOXH1, FOXRED2, FRRS1, FUZ, FZD5, G2E3, G3BP2, GAB1, GABARAP, GABARAPL2, GAD2, GAK, GAL3ST1, GAL3ST3, GALE, GALK1, GAPDH, GARNL3, GBF1, GCC2, GCHFR,
GCLC, GCSH, GDF15, GDPD1, GET4, GGA2, GINS2, GINS3, GIPC1, GJB5, GLO1, GLRA1, GLRX, GLT8D1, GNPNAT1, GOLGA5, GOLGA7B, GOLGB1, GOT2, GPATCH4, GPBP1L1, GPN2, GPR107, GPR137C, GPR158,
GSTT2, GTF2E1, GTF2E2, GTF2H1, GTF2H3, GTF3C2, GTPBP3, HABP4, HADHB, HAGH, HAPLN4, HCN2, HCRT, HDDC2, HEATR3, HEBP2, HELZ, HERC1, HES3, HESX1, HEXB, HGS, HIGD1A, HLTF, HMGCL,
HMOX1, HNRNPF, HOMER3, HOOK2, HOXC13, HPS6, HSBP1, HSD11B2, HSF1, HSPA8, HSPBAP1, HYDIN, ICAM1, ICAM5, IDH2, IER2, IER3, IFT122, IFT52, IFT88, IGF2BP3, IGLON5, IGSF21, IGSF9, IL1A,
IL5, IMPACT, INA, INHBE, INSIG1, INSL3, INSM2, INTS4, INTS7, IPPK, IQSEC3, IRX5, ISYNA1, ITM2B, ITPR1, ITSN2, IZUMO4, JAK3, JAKMIP1, JOSD2, JPH4, JTB, JUNB, JUND, KAT2B,
KCNC3, KCNIP1, KCNN1, KCNS2, KCTD5, KCTD9, KIDINS220, KIF22, KIF2C, KIF3A, KIF9, KLC2, KLC4, KLF1, KLF16, KLF2, KLHL2, KLHL26, KLHL7, KPNB1, LACTB, LAG3, LATS2, LDHB, LENEP,
LETM2, LGALS3, LHX2, LIN28A, LIPT2, LMAN1L, LONP2, LRBA, LRP1, LRP4, LRRC25, LRRC59, LRRC61, LRRIQ1, LRTM2, LSM1, LSM10, LSR, LSS, LTBP2, LUC7L, LY75, LYST, LZTFL1, MAD1L1,
MAFF, MAN2B2, MANBA, MAP2K5, MAP4K4, MAPK8IP1, MAPRE2, MARK3, MARS2, MAST3, MAU2, MBLAC2, MBOAT2, MC3R, MCM5, MDC1, MDK, MECR, MED1, MED11, MED26, MELTF, METAP1D, MFNG, MFSD11,
MGAM, MIPEP, MKLN1, MKRN1, MKS1, MLLT11, MMAA, MMP24, MNAT1, MND1, MNT, MOGAT1, MORN1, MPZ, MRI1, MRPL12, MRPL45, MRPL52, MRPL55, MRPS2, MRPS5, MSTO1, MTG1, MYADML2, MYCN,
MYNN, MYO18B, MYO9A, MYO9B, NAA40, NADK, NAGK, NAGPA, NANS, NARS2, NAV1, NCAM1, NCAPD2, NDST1, NDUFA11, NDUFAF3, NDUFS5, NDUFV1, NDUFV2, NDUFV3, NECTIN3, NEK1, NEK2, NEK4, NELL2,
NEUROD1, NEUROD4, NFE2L1, NFU1, NIF3L1, NKX2-1, NKX3-2, NLRC5, NME1, NOB1, NOL11, NOL3, NOP14, NOP2, NOS3, NOTCH2, NOTCH3, NOVA2, NPAT, NPDC1, NPEPL1, NPM3, NPPB, NPTX1, NR1D1,
NR1H3, NR2F6, NR4A1, NR4A3, NRXN2, NTSR2, NUDT13, NUDT2, NUMA1, NUP188, NUP93, NXNL1, NYNRIN, ODF1, OGFOD2, OGG1, OLFML2A, ORC1, ORC6, OSBP, OSBPL7, OSTM1, OTUB1, OTUD3, OTUD4,
PACSIN1, PAFAH1B3, PAK1IP1, PALLD, PARD6A, PARP3, PARP4, PATL1, PCDHB1, PCLO, PCYT1A, PDCD11, PDGFB, PDGFC, PDIA3, PDP1, PDS5B, PELI3, PEX16, PEX19, PFN2, PGAM1, PGAM2, PGLS, PGM2L1,
PGPEP1, PHB2, PHF13, PHF20, PHKB, PHKG1, PHYHIPL, PI4K2A, PIBF1, PIGG, PIGK, PIK3AP1, PIK3IP1, PIK3R2, PIM1, PIN1, PKD1L2, PKN1, PKP4, PLA2G2C, PLXNB2, PMAIP1, PMM2, PMS2, POC1A,
POC5, POFUT2, POLE3, POLR2B, POLR2F, PPA1, PPCS, PPM1D, PPP1R13L, PPP1R15B, PPP1R16A, PPP1R7, PPP2R2B, PPP2R3C, PPTC7, PPY, PRDX1, PRDX2, PRKAB2, PRKACA, PRKDC, PROCR, PRRC2B, PSMB10, PSMB2,
PSMC6, PTCH1, PTDSS2, PTGES2, PTGIS, PTP4A2, PTPN11, PTPRN2, PTRH1, PURA, PWP2, QRICH1, QTRT1, RAB34, RAB3A, RAB3GAP1, RAB40B, RAB5A, RAB8A, RABAC1, RABEP2, RAD51, RALBP1, RALGAPB, RAMP2,
RANBP10, RBFOX3, RBL2, RBM17, RBM25, RCOR3, REEP6, RELL2, REST, RFC3, RFX1, RHBDL3, RHCG, RHOA, RHPN2, RIMS2, RIN1, RNF111, RNF112, RNF14, RNF150, RNF157, RNMT, RPGRIP1, RPH3A,
RPL11, RPL17, RPL18, RPL27A, RPLP0, RPP40, RPS16, RPS25, RPS27, RPS6KA1, RPUSD1, RPUSD2, RPUSD4, RRAGD, RRM1, RRM2, RRN3, RRS1, RSPRY1, RTEL1, RTN2, RTN4RL1, RUNDC3A, RUVBL1, S100A1,
S100B, S100G, S1PR5, SACS, SAP30, SAP30BP, SASS6, SAXO6, SCAF11, SCAI, SCN3B, SCRT1, SDF2L1, SDF4, SEC14L1, SEC61A1, SEC62, SEMA3F, SEMA4B, SEMA5B, SEZ6L2, SF3B3, SGCG, SGTA, SIGMAR1,
SIPA1L3, SKI, SLAIN2, SLC10A7, SLC16A3, SLC17A9, SLC22A12, SLC25A16, SLC29A4, SLC31A1, SLC35E1, SLC37A1, SLC38A1, SLC38A7, SLC43A2, SLC45A3, SLC5A5, SLC61A1, SLC9A5, SLTM, SMAD2, SMAD7, SMARCAL1, SMG6, SMU1,
SMYD5, SNAP25, SNAP29, SNCB, SNIP1, SNRPG, SNX33, SOAT2, SOD2, SOS2, SOX18, SP7, SPATA6, SPICE1, SPIRE2, SPMIP8, SPPL2B, SPRED2, SPRED3, SPRY2, SPSB3, SPSB4, SRD5A1, SREBF1, SRM,
SRP19, SRRM4, SS18L1, SSBP4, SSH2, SSH3, STARD10, STAT1, STAT5A, STEAP2, STK16, STMN1, STMN3, SUGP1, SULT4A1, SUMO1, SYNJ1, SYPL2, SYT7, TAF12, TAF1B, TAF5, TAF8, TANC1, TAS1R3,
TBC1D12, TBC1D13, TBC1D19, TBC1D22A, TCP11, TEX14, TEX261, TEX264, TFAM, TFIP11, TGIF1, THAP11, THOC1, TIMM10, TIMM22, TIRAP, TLN2, TMCC1, TMEM107, TMEM115, TMEM121, TMEM126B, TMEM145, TMEM169, TMEM192,
TMEM203, TMEM208, TMEM216, TMEM38A, TMEM43, TMEM51, TNFRSF19, TOM1, TPP1, TRADD, TRIAP1, TRIM14, TRIM23, TRIM27, TRIM33, TRMT1, TRMT112, TRMT61A, TRPM3, TSLIG3A, TSNAXIP1, TSPAN4, TSPYL1, TTC21A, TTC22,
TTC29, TTC3, TTC39B, TTK, TTLL9, TUBB3, TUBB6, TUSC2, TUT1, TXNDC17, TXNIP, TXNRD2, TYRO3, UBE2N, UBE2Q1, UBE3C, UBN2, UCN, ULK3, UNC13A, UNC13B, UNC50, UNC5A, USE1, USF1,
USHBP1, USO1, USP2, USP20, USP22, USP30, USP38, USP4, USPL1, UTRN, VAMP3, VANGL1, VCPIP1, VGF, VKORC1, VPREB3, VPS18, VPS33A, VPS4B, VPS52, VRK3, VSTM2L, WDFY3, WDR18, WDR48,
WIZ, WNT10B, WRAP53, WWP2, XKR7, XPNPEP1, XPO5, YDJC, YIF1A, YIPF3, YWHAZ, ZBTB22, ZBTB40, ZBTB7A, ZBTB7C, ZC3H12A, ZC3H8, ZDHHC22, ZFAND2A, ZFP90, ZMYND10, ZMYND12, ZZEF1

Study: PMID:21632747
